Tspan2
Mus musculus, miEAA, miRTarBase mature

microRNAs (8):
mmu-let-7b-5p, mmu-miR-136-5p, mmu-miR-19b-3p, mmu-miR-26a-5p, mmu-miR-297a-5p, mmu-miR-30e-5p, mmu-miR-340-5p, mmu-miR-7b-5p
